Organism: Homo sapiens
Source: ChEA3 tissue library, muscle
Content: genes co-expressed with the factor in samples of this tissue

Co-expressed genes (300):
LRIG3, PDGFRA, PDE5A, SHC3, MAPK10, PCDH18, PRKG2, GLDN, SLC9A9, COLEC12, CPA6, ABCA1, OR7E12P, ATP8B2, LAMA4, FRRS1, SBF2, SNX29, CC2D2A, DOCK1, SNX30, PELI2, TBC1D5, HACD4, DPYD,
DNM1P47, EMILIN1, PLA2R1, DSTYK, CPD, ARHGAP20, RP11-768G7.1, SWAP70, S1PR2, GPR161, PTK2, ATP7A, SNTB2, HHIPL1, PYCARD, GALNT6, TK2, POFUT3, LTBP1, DENND2A, HRH1, PDE7B, TRIM2, LDB2, CARD6,
ARHGAP21, MR1, FES, MOV10L1, CPT1A, EHBP1, ZKSCAN1, DENND4C, MVP, USP44, LPAR1, CD302, LXN, PCDHGB5, BICC1, SLC11A2, TBCK, CLDN23, TRIM4, VPS41, DENND2D, SESTD1, TRHDE, PRDM6, FER1L6,
ABCA8, MRPL49P2, MANSC1, TCF21, FIBIN, CDH6, C1RL, VPS13B, RP11-231C18.3, DPYSL2, MAP3K12, ABCC1, TRANK1, FBLN5, ADH1B, SLC7A14, SUMF1, RBMS2, TMEM132B, FEZ1, TWSG1, PPEF2, PCDHGB3, PCDHGA11, LSAMP,
CADPS2, AC090094.1, TXNDC5, ANXA4, HMCN1, RAB8B, WDR19, APPBP2, SLC44A1, PCDHGA7, OMG, GNPTAB, MON2, STEAP2, DSE, DNAJC22, ATG7, RP11-467J12.3, PRKCI, SNX33, CYBRD1, ATM, IL16, CREBL2, MYO10,
ACAP2, RP11-579D7.8, GPNMB, FAT4, PRTFDC1, TLCD2, COL14A1, GUCY1B1, TPST1, SH3D19, DNAJC13, FGFR1, SLC2A10, SCN2A, MMP2, HFE, ABCA6, SVEP1, SLC41A2, FRYL, INVS, CDK14, NCAM2, GALNT4, TMEM35A,
RAPGEF6, CEPT1, DOCK7, EGFR, PLXNC1, RNF213, DHRS3, CABLES1, ZBTB38, EPHB4, BMP6, RELCH, RAB29, PDE8A, NHS, ATP6V1A, GJC2, FUT8, PRKD3, PGM5P4, ZNF221, MEIS1, ITPR1, EEIG2, CLIC2,
ADGRA2, DHFR2, PCDHGA12, SMIM14, SLC39A11, LRP1, SCARA3, PLD1, SLC24A1, TTC28, PLSCR4, KITLG, IRF4, KLHL36, KDSR, FOXP1, VIRMA, PEAK1, SLC9D1, CTD-2245F17.3, EVI5, AC004945.1, XPC, HEXB, CPXM2,
DEPP1, RASSF2, OR2A7, TRPM7, GLMP, C5, SEL1L3, FOXF2, CREBRF, AKAP12, LRRC18, RIC1, TBC1D12, TBC1D9, CTTN, RP11-157J24.1, DYNC2H1, NF1, MAGI3, CNTNAP3P2, SLC4A7, STOM, GDF10, STAT6, PTGIS,
PCDHGA6, RECK, FMNL2, AC018442.1, PPP2R1B, NPAT, OSBPL5, ARID4B, STXBP1, ATL3, RAD51B, ADH5, FAM114A1, SLC30A4, CNIH3, PRSS12, PIK3C2A, BBS9, NLRP1, TKT, C1S, IL6ST, CDC42EP4, PRXL2C, STAT2,
RP11-632K20.7, RHOJ, CTSK, STK32A, SCPEP1, IGSF10, RARRES1, FAM107B, FAM86GP, MPZL1, CSMD2, NPTX1, PHEX, NLGN4Y, ATXN7L1, SPIDR, SLC51B, SLC38A6, ANKDD1A, NHLRC4, IER5L, ATP6V0CP3, MYO6, ART4, ATP9A,
REV3L, CCK, TBC1D2B, WDR11, THADA, NKX6-1, PPARG, SNX9, CEP126, FAM180A, NADSYN1, SYT11, RASGRF2, DOCK5, BDKRB2, RGS22, FMOD, IL10RB, SLFN11, RP11-390P2.2, PIK3IP1, MOSPD2, DDR2, HS1BP3, PLPP1

Transcription factor: MECOM (MDS1 and EVI1 complex locus)
